microRNA set: GO0006657 cdp choline pathway
Species: Homo sapiens
Database: miEAA, miRWalk GO mature

microRNAs (11):
hsa-miR-16-5p, hsa-miR-183-5p, hsa-miR-335-5p, hsa-miR-124-3p, hsa-let-7b-5p, hsa-miR-23b-3p, hsa-miR-215-5p, hsa-miR-375-3p, hsa-miR-324-5p, hsa-miR-26a-5p, hsa-miR-192-5p
